Organism: Homo sapiens
Source: miEAA, GO Annotations indirect mature

microRNAs (1):
hsa-miR-223-3p

microRNA set: regulation of axon extension involved in axon guidance (GO:0048841)
